# 2-alkenal reductase [NAD(P)H] activity

Organism: Sus scrofa
Source: Gene Ontology annotations
Aspect: molecular function
Evidence codes: IEA electronic annotation

Catalysis of the reaction: n-alkanal + NAD(P)+ = alk-2-enal + NAD(P)H + H+.

Genes annotated directly (1):
- PTGR1 (prostaglandin reductase 1): enables, IEA

Identifier: GO:0032440
Synonyms: 2-alkenal reductase [NAD(P)+] activity
Parent terms: is a oxidoreductase activity, acting on the CH-CH group of donors, NAD or NADP as acceptor
Child terms with annotated genes: 2-alkenal reductase (NADPH) activity (1)
